organ senescence variant
Caenorhabditis elegans, WormBase phenotype annotations

Any variation in the preprogrammed process that occurs in an organism that is associated with the dismantling of an organ and an overall decline in metabolic function compared to control animals. This may include variations in the rate or extent of morphological disarray and of the breakdown or organelles, membranes and other cellular components.

Identifier: WBPhenotype:0001740
Parent terms: is a organ system development variant; is a organ system morphology variant; is a organ system physiology phenotype; is a aging variant

Genes whose perturbation gives this phenotype (5):
- tph-1 (Biopterin-dependent aromatic amino acid hydroxylase family profile domain-containing protein): (allele) WBPaper00032067
- hsf-1 (Heat shock transcription factor hsf-1): (RNAi) WBPaper00005342
- ZK1290.18 (ncRNA): (allele) WBPaper00032067
- daf-2 (Insulin-like receptor subunit beta;Protein kinase domain-containing protein;receptor protein-tyrosine kinase): (allele) WBPaper00032067
- eat-2 (Neuronal acetylcholine receptor subunit eat-2): (allele) WBPaper00032067
